# mild pre-eclampsia

Organism: Caenorhabditis elegans
Source: Alliance of Genome Resources disease annotations
Evidence codes: IEA electronic annotation

A pre-eclampsia characterized by the presence of hypertension without evidence of end-organ damage, in a woman who was normotensive before 20 weeks' gestation.

Associated genes (3):
- gpx-3 (Glutathione peroxidase 3): marker via orthology, IEA based on GPX3 (Hsa)
- gpx-4 (Glutathione peroxidase): marker via orthology, IEA based on GPX3 (Hsa)
- gpx-5 (Glutathione peroxidase): marker via orthology, IEA based on GPX3 (Hsa)

Identifier: DOID:10590
Parent terms: is a pre-eclampsia
